Structure: heart trabecula
Species: Mus musculus
Database: Alliance of Genome Resources curated wild-type expression
Identifier: EMAPA:38051
Parent terms: part of heart
Child terms with annotated genes: trabeculae carneae (20); trabecular myocardium (31)
Aspect: anatomical structure

Genes expressed here (76):
- Ackr5 (atypical chemokine receptor 5): (TS22, RNA in situ) PMID:35364055
- Adamts5 (ADAM metallopeptidase with thrombospondin type 1 motif 5): (TS22, RNA in situ) PMID:35364055
- Adcy4 (adenylate cyclase 4): (TS22, RNA in situ) PMID:35364055
- Anxa5 (annexin A5): (TS22, RNA in situ) PMID:35364055
- Aopep (aminopeptidase O): (TS22, RNA in situ) PMID:35364055
- Aplp2 (amyloid beta precursor-like protein 2): (TS22, RNA in situ) PMID:35364055
- Bgn (biglycan): (TS22, RNA in situ) PMID:35364055
- Bmp10 (bone morphogenetic protein 10): (TS17, RNA in situ) PMID:27166947
- Bmp3 (bone morphogenetic protein 3): (TS22, RNA in situ) PMID:35364055
- Calm2 (calmodulin 2): (TS22, RNA in situ) PMID:35364055
- Ccn1 (cellular communication network factor 1): (TS22, RNA in situ) PMID:35364055
- Cdh11 (cadherin 11): (TS22, RNA in situ) PMID:35364055
- Cdh5 (cadherin 5): (TS22, RNA in situ) PMID:35364055
- Cgnl1 (cingulin-like 1): (TS22, RNA in situ) PMID:35364055
- Col18a1 (collagen, type XVIII, alpha 1): (TS22, RNA in situ) PMID:35364055
- Col6a1 (collagen, type VI, alpha 1): (TS22, RNA in situ) PMID:35364055
- Crebbp (CREB binding protein): (TS19, immunohistochemistry) PMID:10610021
- Cxcr4 (C-X-C motif chemokine receptor 4): (TS22, RNA in situ) PMID:35364055
- Ece1 (endothelin converting enzyme 1): (TS22, RNA in situ) PMID:35364055
- Egfl7 (EGF-like domain 7): (TS22, RNA in situ) PMID:35364055
- Ehd3 (EH-domain containing 3): (TS22, RNA in situ) PMID:35364055
- Elk3 (ETS transcription factor ELK3): (TS22, RNA in situ) PMID:35364055
- Enc1 (ectodermal-neural cortex 1): (TS22, RNA in situ) PMID:35364055
- Entpd1 (ectonucleoside triphosphate diphosphohydrolase 1): (TS22, RNA in situ) PMID:35364055
- Ep300 (E1A binding protein p300): (TS19, immunohistochemistry) PMID:10610021
- Ets1 (Ets proto-oncogene 1, transcription factor): (TS22, RNA in situ) PMID:35364055
- F2r (coagulation factor II thrombin receptor): (TS22, RNA in situ) PMID:35364055
- Flna (filamin, alpha): (TS21, immunohistochemistry) PMID:20549728
- Flrt2 (fibronectin leucine rich transmembrane protein 2): (TS22, RNA in situ) PMID:35364055
- Flt1 (FMS-like tyrosine kinase 1): (TS22, RNA in situ) PMID:35364055
- Gja1 (gap junction protein, alpha 1): (TS20, immunohistochemistry) PMID:12064615; (TS23, immunohistochemistry) PMID:12064615
- Gja5 (gap junction protein, alpha 5): (TS23, immunohistochemistry) PMID:12064615
- Gjc1 (gap junction protein, gamma 1): (TS25, immunohistochemistry) PMID:12064615; (TS28, immunohistochemistry) PMID:12064615; 2 more
- Gmds (GDP-mannose 4, 6-dehydratase): (TS22, RNA in situ) PMID:35364055
- Hdac7 (histone deacetylase 7): (TS22, RNA in situ) PMID:35364055
- Hip1 (huntingtin interacting protein 1): (TS22, RNA in situ) PMID:35364055
- Hsf1 (heat shock factor 1): (TS19, immunohistochemistry) PMID:11032181
- Hsf2 (heat shock factor 2): (TS19, immunohistochemistry) PMID:11032181
- Hspb1 (heat shock protein family B (small) member 1): (TS19, immunohistochemistry) PMID:11032181
- Hyal2 (hyaluronoglucosaminidase 2): (TS19, immunohistochemistry) PMID:28196902
- Id2 (inhibitor of DNA binding 2): (TS22, RNA in situ) PMID:35364055
- Igf2r (insulin-like growth factor 2 receptor): (TS22, RNA in situ) PMID:35364055
- Itga5 (integrin alpha 5 (fibronectin receptor alpha)): (TS22, RNA in situ) PMID:35364055
- Jtb (jumping translocation breakpoint): (TS19, RNA in situ) PMID:41155247
- Kdr (kinase insert domain protein receptor): (TS22, RNA in situ) PMID:35364055
- Kitl (kit ligand): (TS22, RNA in situ) PMID:35364055
- Lgals1 (lectin, galactose binding, soluble 1): (TS22, RNA in situ) PMID:35364055
- Mecom (MDS1 and EVI1 complex locus): (TS22, RNA in situ) PMID:35364055
- Msn (moesin): (TS22, RNA in situ) PMID:35364055
- Nfil3 (nuclear factor, interleukin 3, regulated): (TS22, RNA in situ) PMID:35364055
- Nid1 (nidogen 1): (TS22, RNA in situ) PMID:35364055
- Nos3 (nitric oxide synthase 3, endothelial cell): (TS22, RNA in situ) PMID:35364055
- Notch1 (notch 1): (TS20, RNA in situ) PMID:12244553
- Nppa (natriuretic peptide type A): (TS17, RNA in situ) PMID:27166947
- Nucb2 (nucleobindin 2): (TS22, RNA in situ) PMID:35364055
- Palmd (palmdelphin): (TS22, RNA in situ) PMID:35364055
- Pecam1 (platelet/endothelial cell adhesion molecule 1): (TS17, immunohistochemistry) PMID:8980224
- Pip5k1c (phosphatidylinositol-4-phosphate 5-kinase, type 1 gamma): (TS22, immunohistochemistry) PMID:38275211
- Plpp1 (phospholipid phosphatase 1): (TS22, RNA in situ) PMID:35364055
- Prkch (protein kinase C, eta): (TS22, RNA in situ) PMID:35364055
- Pth1r (parathyroid hormone 1 receptor): (TS19, RNA in situ) PMID:12586782
- Ramp2 (receptor (calcitonin) activity modifying protein 2): (TS22, RNA in situ) PMID:35364055
- Rarb (retinoic acid receptor, beta): (TS22, RNA in situ) PMID:35364055
- S100a10 (S100 calcium binding protein A10 (calpactin)): (TS22, RNA in situ) PMID:35364055
- S100a16 (S100 calcium binding protein A16): (TS22, RNA in situ) PMID:35364055
- Scn1b (sodium channel, voltage-gated, type I, beta): (TS22, RNA in situ) PMID:35364055
- She (src homology 2 domain-containing transforming protein E): (TS22, RNA in situ) PMID:35364055
- Slc6a4 (solute carrier family 6 (neurotransmitter transporter, serotonin), member 4): (TS20, RNA in situ) PMID:17987662
- Slc8a1 (solute carrier family 8 (sodium/calcium exchanger), member 1): (TS22, RNA in situ) PMID:12502569
- St6gal1 (beta galactoside alpha 2,6 sialyltransferase 1): (TS22, RNA in situ) PMID:35364055
- Tagln2 (transgelin 2): (TS22, RNA in situ) PMID:35364055
- Tek (TEK receptor tyrosine kinase): (TS22, RNA in situ) PMID:35364055
- Thbd (thrombomodulin): (TS22, RNA in situ) PMID:35364055
- Tie1 (tyrosine kinase with immunoglobulin-like and EGF-like domains 1): (TS22, RNA in situ) PMID:35364055
- Tmod3 (tropomodulin 3): (TS22, RNA in situ) PMID:35364055
- Zeb2 (zinc finger E-box binding homeobox 2): (TS22, RNA in situ) PMID:35364055

Further genes annotated to more specific terms (43):
- Tnni3 (troponin I, cardiac 3)
- Ccnd2 (cyclin D2)
- Foxc1 (forkhead box C1)
- Hopx (HOP homeobox)
- Fn1 (fibronectin 1)
- Shroom3 (shroom family member 3)
- Des (desmin)
- Dmpk (dystrophia myotonica-protein kinase)
- Pcna (proliferating cell nuclear antigen)
- Cdk13 (cyclin dependent kinase 13)
- Col1a2 (collagen, type I, alpha 2)
- Kank1 (KN motif and ankyrin repeat domains 1)
- Crybg1 (crystallin beta-gamma domain containing 1)
- Kmt5b (lysine methyltransferase 5B)
- Myl7 (myosin, light polypeptide 7, regulatory)
- Slc10a7 (solute carrier family 10 (sodium/bile acid cotransporter family), member 7)
- Atp1a1 (ATPase, Na+/K+ transporting, alpha 1 polypeptide)
- Atp1a3 (ATPase, Na+/K+ transporting, alpha 3 polypeptide)
- Hexim1 (hexamethylene bis-acetamide inducible 1)
- Fgf9 (fibroblast growth factor 9)
- Mest (mesoderm specific transcript)
- Actn2 (actinin alpha 2)
- Col11a1 (collagen, type XI, alpha 1)
- Meis1 (Meis homeobox 1)
- Tbx5 (T-box 5)
- Sema6d (sema domain, transmembrane domain (TM), and cytoplasmic domain, (semaphorin) 6D)
- Ntn1 (netrin 1)
- Col1a1 (collagen, type I, alpha 1)
- Vcan (versican)
- Rnf4 (ring finger protein 4)
- Ndrg2 (N-myc downstream regulated gene 2)
- Klf13 (Kruppel-like transcription factor 13)
- Cfh (complement component factor h)
- Sema3a (sema domain, immunoglobulin domain (Ig), short basic domain, secreted, (semaphorin) 3A)
- Meox2 (mesenchyme homeobox 2)
- Ddc (dopa decarboxylase)
- Naca (nascent polypeptide-associated complex alpha polypeptide)
- Ednra (endothelin receptor type A)
- Kcnk3 (potassium channel, subfamily K, member 3)
- Adam17 (a disintegrin and metallopeptidase domain 17)
- Col5a1 (collagen, type V, alpha 1)
- Itga7 (integrin alpha 7)
- Itga6 (integrin alpha 6)
